SSRP1 human tf ARCHS4 coexpression
Homo sapiens, Enrichr library ARCHS4 TFs Coexp

Set type: genes whose expression correlates most with the named gene across public RNA-seq samples
Resource: http://amp.pharm.mssm.edu/archs4

Genes (299):
AARS1 ACIN1 AHCY AK2 ALDH18A1 ALYREF ANAPC1 ANP32A ARHGAP11A ATAD3A ATXN2L BAG6 BLTP2 BOP1 C1QBP CAD CALR CARM1 CCAR2 CCDC86 CCNA2 CCNF CCT3 CCT4 CCT5
CCT6A CCT7 CDC20 CDC25A CDC6 CDCA5 CDK2 CDT1 CHAF1A CHD4 CHERP CIZ1 CKAP5 CLUH CNOT1 CPSF7 CTPS1 DAZAP1 DDB1 DDX21 DDX23 DDX42 DDX54 DHFR DHX37
DHX9 DNAJC11 E2F1 EEF1G EEF2 EFTUD2 EIF3A EIF3B EIF3C EIF4G1 EIF4H EIF5A ENTR1 ESPL1 ETF1 EXO1 FANCI FBXL19 FEN1 FKBP4 FOXM1 FUBP3 FUS GANAB GART
GATAD2A GCN1 GTF3C1 H2AX HASPIN HCFC1 HDAC1 HDGF HEATR1 HIRA HNRNPA2B1 HNRNPA3 HNRNPAB HNRNPD HNRNPF HNRNPL HNRNPM HNRNPU HNRNPUL1 HNRNPUL2-BSCL2 HSPA9 HSPD1 HUWE1 HYOU1 IARS2
ICMT ILF3 IMPDH2 INCENP INTS1 IPO4 IPO5 IPO7 IRAK1 JPT2 KDM1A KDM5C KHDRBS1 KHSRP KIF11 KIF2C KIF4A KIFC1 KPNB1 LARP1 LMNB1 LONP1 LRPPRC LRRC59 MAZ
MCM2 MCM3 MCM4 MCM6 MCM7 MDC1 MEN1 MKI67 MLEC MTA1 MTA2 MTHFD1L MTOR MYBBP1A MYBL2 NACC1 NCAPD2 NCAPD3 NCAPG2 NELFB NEMP1 NMT1 NOC2L NOLC1 NONO
NOP14 NOP9 NPM3 NSD2 NSUN2 NT5DC2 NUP153 NUP188 NUP205 NUP210 ORC1 PA2G4 PABPC1 PABPC4 PAICS PARP1 PCNA PDAP1 PDCD11 PELP1 PES1 PHB1 PHB2 PHF19 PHGDH
PIP5K1A PKM PKMYT1 PLK1 POLD1 POLE POLR1A POM121 PPM1G PPP1R14B PPP5C PRKCSH PRKDC PRMT1 PRMT5 PRPF19 PRPF8 PRPS1 PRRC2A PSMD3 PSME3 PTBP1 PYCR1 RABL6 RAC3
RACGAP1 RAD23B RAD54L RANBP1 RANGAP1 RAVER1 RCC1 RCC2 RECQL4 RFWD3 RNF40 RPL12 RPL4 RPL7A RPL8 RPS17 RPS2 RPSA RRP1B SAE1 SAPCD2 SCRIB SENP3 SERBP1 SETD1A
SF3A1 SF3B2 SF3B3 SFPQ SHMT2 SLC1A5 SLC4A2 SLC7A1 SMARCA4 SMARCC1 SMARCD1 SMC1A SMC4 SMG5 SMPD4 SND1 SNRNP200 SNRPA SNRPB SPAG5 SPINDOC SRM SRRT SRSF1 STIP1
STRN4 SUPT16H SUPT6H SYNCRIP SZRD1 TAF15 TARS1 TCF19 TCF3 TCOF1 TFDP1 THOP1 TICRR TIMELESS TKT TMPO TOMM20 TOMM40 TPX2 TRAF7 TRAP1 TRIM28 TSR1 TTLL12 TUBB
TUFM U2AF2 UBA1 UBA2 UBAP2L UBE2M UBE2S UBFD1 UBQLN4 UBTF UPF1 URB2 USP5 VARS1 VCP WDR5 XPO5 XPOT XRCC6 YARS1 YBX1 ZBTB12 ZMYND19 ZNF598
